endothelial cell chemotaxis
Danio rerio, Gene Ontology annotations

The directed movement of an endothelial cell guided by a specific chemical concentration gradient. Movement may be towards a higher concentration (positive chemotaxis) or towards a lower concentration (negative chemotaxis).

Identifier: GO:0035767
Parent terms: is a endothelial cell migration; is a cell chemotaxis
Aspect: biological process
Evidence codes: ISS sequence or structural similarity

Genes annotated directly (1):
- rab13 (RAB13, member RAS oncogene family): involved in, ISS
